GO term: positive regulation of vascular endothelial growth factor signaling pathway
Species: Rattus norvegicus
Database: Gene Ontology annotations
Description: Any process that activates or increases the frequency, rate or extent of vascular endothelial growth factor signaling pathway.
Identifier: GO:1900748
Synonyms: activation of vascular endothelial growth factor signalling pathway; activation of VEGF signaling; activation of VEGF-activated signaling pathway; positive regulation of vascular endothelial growth factor signalling pathway; positive regulation of VEGF signaling; positive regulation of VEGF-activated signaling pathway
Parent terms: is a positive regulation of signal transduction; is a regulation of vascular endothelial growth factor signaling pathway
Regulates: positively regulates vascular endothelial growth factor signaling pathway
Aspect: biological process
Evidence codes: IEA electronic annotation; ISO sequence orthology; ISS sequence or structural similarity

Genes annotated directly (2):
- Mir21 (microRNA 21): acts upstream of, ISO
- Adgrg1 (adhesion G protein-coupled receptor G1): involved in, ISS; ISO

Genes annotated directly: involved in, IEA; ISO (5):
- Itgb3 (integrin subunit beta 3)
- Smoc2 (SPARC related modular calcium binding 2)
- Itga5 (integrin subunit alpha 5)
- Prox1 (prospero homeobox 1)
- Ccbe1 (collagen and calcium binding EGF domains 1)

Genes annotated directly: involved in, ISO (7):
Adamts3, Grem1, Itgb1, Jcad, Robo1, Vegfa, Vtn
